# thylakoid light-harvesting complex

Organism: Arabidopsis thaliana
Source: Gene Ontology annotations
Aspect: cellular component
Evidence codes: IDA direct assay

A thylakoid membrane complex of chlorophylls a and b together with chlorophyll a-b binding proteins. In addition, LHCs contain a number of other proteins, the function of which is speculative, together with accessory pigments. The LHCs capture and transfer energy to photosystems I and II. An example of this is found in Arabidopsis thaliana.

Genes annotated directly (2):
- LIL3:1 (Chlorophyll A-B binding family protein): part of, IDA PMID:25808681
- LIL3:2 (Chlorophyll A-B binding family protein): part of, IDA PMID:25808681

Further genes annotated to more specific terms (6):
LHCB2.1, LHCB2.2, LHCB2.3, LHCB3, LHCB5, NPQ4

Identifier: GO:0009503
Parent terms: is a light-harvesting complex; is a chloroplast thylakoid membrane protein complex
Child terms with annotated genes: PSII associated light-harvesting complex II (6)
